Organism: Dictyostelium discoideum
Source: Gene Ontology annotations
Aspect: cellular component
Evidence codes: IBA biological aspect of ancestor; IEA electronic annotation

Genes annotated directly (1):
- wimA (hypothetical protein): is active in, IBA | located in, IEA

Genes annotated directly: is active in, IBA (9):
sarB, sec24, sarA, DDB_G0271044, sec31, sec23, DDB_G0292396, sec24l, DDB_G0282209

GO term: endoplasmic reticulum exit site
An endoplasmic reticulum part at which COPII-coated vesicles are produced.
Identifier: GO:0070971
Synonyms: ER exit site; transitional ER
Parent terms: is a cellular anatomical structure; part of endoplasmic reticulum
